Organism: Homo sapiens
Source: miEAA, NPInter mature

microRNAs (3):
hsa-miR-892c-3p, hsa-miR-452-3p, hsa-miR-4676-3p

microRNA set: C8orf44-SGK3
